Organism: Homo sapiens
Source: DISEASES (Jensen lab), knowledge channel; confidence from 1 to 5

Genes annotated directly: confidence 5, MedlinePlus | confidence 4, UniProtKB-KW (8):
- DNA2 (DNA replication helicase/nuclease 2)
- SLC25A4 (solute carrier family 25 member 4)
- POLG2 (DNA polymerase gamma 2, accessory subunit)
- TWNK (twinkle mtDNA helicase)
- TK2 (thymidine kinase 2)
- RNASEH1 (ribonuclease H1)
- POLG (DNA polymerase gamma, catalytic subunit)
- RRM2B (ribonucleotide reductase regulatory TP53 inducible subunit M2B)

Genes annotated directly: confidence 4, UniProtKB-KW (5):
DGUOK, MGME1, RRM1, TOP3A, TYMP

Genes annotated directly: confidence 5, MedlinePlus (5):
- MT-TL1 (mitochondrially encoded tRNA leucine 1 (UUA/G))
- SPG7 (SPG7 matrix AAA peptidase subunit, paraplegin)
- MT-TI (mitochondrially encoded tRNA isoleucine)
- AFG3L2 (AFG3 like matrix AAA peptidase subunit 2)
- OPA1 (OPA1 mitochondrial dynamin like GTPase)

Term: ICD10:H49
